# mc3

Organism: Pristionchus pacificus
Source: WormBase anatomy annotations

marginal cell, type 3.

Genes expressed here (1):
- Ppa-nas-6: WBPaper00066305

Identifier: WBbt:0003707
Parent terms: is a marginal cell; is a syncytium; part of terminal bulb
